Organism: Mus musculus
Source: Gene Ontology annotations
Aspect: biological process
Evidence codes: IBA biological aspect of ancestor; IDA direct assay; IEA electronic annotation; IMP mutant phenotype; ISO sequence orthology; ISS sequence or structural similarity

Genes annotated directly (21):
- Wdr5 (WD repeat domain 5): involved in, IDA PMID:20562830; IEA; ISO
- Plk3 (polo like kinase 3): involved in, ISS; ISO
- Cib1 (calcium and integrin binding 1): involved in, ISS; ISO
- Kif18b (kinesin family member 18B): involved in, ISS; IEA; ISO
- Zbtb18 (zinc finger and BTB domain containing 18): acts upstream of or within, IMP PMID:19409883
- Sgf29 (SAGA complex associated factor 29): involved in, IDA PMID:20562830; IEA; ISO
- Fsd1 (fibronectin type 3 and SPRY domain-containing protein): involved in, IBA; IEA; ISO
- Rack1 (receptor for activated C kinase 1): involved in, ISS
- Kat14 (lysine acetyltransferase 14): involved in, IDA PMID:20562830; IEA; ISO
- Nlrp5 (NLR family, pyrin domain containing 5): involved in, IMP PMID:25208553
- Yeats2 (YEATS domain containing 2): involved in, IDA PMID:20562830; IEA; ISO
- Efhc1 (EF-hand domain (C-terminal) containing 1): involved in, ISS; ISO
- Ooep (oocyte expressed protein): involved in, IMP PMID:25208553
- Tada3 (transcriptional adaptor 3): involved in, IDA PMID:20562830; IEA; ISO
- Dr1 (down-regulator of transcription 1): involved in, IDA PMID:20562830; IEA; ISO
- Zzz3 (zinc finger, ZZ domain containing 3): involved in, IDA PMID:20562830; IEA; ISO
- Kat2a (K(lysine) acetyltransferase 2A): involved in, IDA PMID:20562830; ISO
- Mbip (MAP3K12 binding inhibitory protein 1): involved in, IDA PMID:20562830; IEA; ISO
- Tada2a (transcriptional adaptor 2A): involved in, IDA PMID:20562830; IEA; ISO
- Dll1 (delta like canonical Notch ligand 1): involved in, IMP PMID:21915337
- Tle6 (transducin-like enhancer of split 6): involved in, IMP PMID:25208553

Complexes and other annotated entities (1):
- GCN5-containing ATAC complex: involved in, IDA PMID:20562830

Further genes annotated to more specific terms (131):
- Ahctf1 (AT hook containing transcription factor 1)
- Ankrd53 (ankyrin repeat domain 53)
- Apc (APC, WNT signaling pathway regulator)
- Arf6 (ARF GTPase 6)
- Aspm (abnormal spindle microtubule assembly)
- Atxn10 (ataxin 10)
- Aurka (aurora kinase A)
- Aurkb (aurora kinase B)
- Aurkc (aurora kinase C)
- Bbs4 (Bardet-Biedl syndrome 4)
- Bcl2l1 (BCL2-like 1)
- Becn1 (beclin 1, autophagy related)
- Birc5 (baculoviral IAP repeat-containing 5)
- Birc6 (baculoviral IAP repeat-containing 6)
- Blm (Bloom syndrome, RecQ like helicase)
- Brca2 (breast cancer 2, early onset)
- Calm1 (calmodulin 1)
- Calm2 (calmodulin 2)
- Calm3 (calmodulin 3)
- Ccdc66 (coiled-coil domain containing 66)
- Ccp110 (centriolar coiled coil protein 110)
- Cdc14a
- Cdc14b
- Cdc25b
- Cdc42
- Cdc6
- Cdca8
- Cdk2ap2 (cyclin dependent kinase 2 associated protein 2)
- Cenpv (centromere protein V)
- Cetn2 (centrin 2)
- Chmp3 (charged multivesicular body protein 3)
- Chmp4c (charged multivesicular body protein 4C)
- Cit (citron)
- Cspp1 (centrosome and spindle pole associated protein 1)
- Cul3 (cullin 3)
- Cxcr5 (C-X-C motif chemokine receptor 5)
- Drd2 (dopamine receptor D2)
- Drd3 (dopamine receptor D3)
- E2f7 (E2F transcription factor 7)
- E2f8 (E2F transcription factor 8)
- Ect2
- Entr1 (endosome associated trafficking regulator 1)
- Esrrb (estrogen related receptor, beta)
- Evi2b (ecotropic viral integration site 2b)
- Exoc7 (exocyst complex component 7)
- Fgf1 (fibroblast growth factor 1)
- Fgfr2 (fibroblast growth factor receptor 2)
- Gipc1 (GIPC PDZ domain containing family, member 1)
- Git1 (GIT ArfGAP 1)
- Gpr15lg (G protein coupled receptor 15 ligand)
- Hdgf (heparin binding growth factor)
- Htr2b (5-hydroxytryptamine (serotonin) receptor 2B)
- Igf1r (insulin-like growth factor I receptor)
- Incenp (inner centromere protein)
- Insc (INSC spindle orientation adaptor protein)
- Intu
- Kdf1 (keratinocyte differentiation factor 1)
- Kif13a (kinesin family member 13A)
- Kif14 (kinesin family member 14)
- Kif20a (kinesin family member 20A)
- Kif20b (kinesin family member 20B)
- Kif23 (kinesin family member 23)
- Kif3b (kinesin family member 3B)
- Klhl13 (kelch-like 13)
- Klhl21 (kelch-like 21)
- Klhl9 (kelch-like 9)
- Lbh (limb-bud and heart)
- Map10 (microtubule-associated protein 10)
- Map9 (microtubule-associated protein 9)
- Men1 (multiple endocrine neoplasia 1)
- Mllt3 (myeloid/lymphoid or mixed-lineage leukemia; translocated to, 3)
- Mpl (Mpl proto-oncogene, thrombopoietin receptor)
- Mrgprb1 (MAS-related GPR, member B1)
- Mrgprb2 (MAS-related GPR, member B2)
- Myc (Myc proto-oncogene, bHLH transcription factor)
- Myo19 (myosin XIX)
- Nanog (Nanog homeobox)
- Nap1l2 (nucleosome assembly protein 1-like 2)
- Ncoa3 (nuclear receptor coactivator 3)
- Nkx3-1 (NK3 homeobox 1)
- Nup62 (nucleoporin 62)
- Osgin1 (oxidative stress induced growth inhibitor 1)
- Pax6 (paired box 6)
- Pdxp (pyridoxal (pyridoxine, vitamin B6) phosphatase)
- Pik3c3 (phosphatidylinositol 3-kinase catalytic subunit type 3)
- Pik3r4 (phosphoinositide-3-kinase regulatory subunit 4)
- Pin1 (peptidyl-prolyl cis/trans isomerase, NIMA-interacting 1)
- Pkn2 (protein kinase N2)
- Pkp4 (plakophilin 4)
- Plk1 (polo like kinase 1)
- Poldip2 (polymerase (DNA-directed), delta interacting protein 2)
- Pou5f1 (POU domain, class 5, transcription factor 1)
- Prc1 (protein regulator of cytokinesis 1)
- Prdm15 (PR domain containing 15)
- Prkce (protein kinase C, epsilon)
- Prpf40a (pre-mRNA processing factor 40A)
- Ptch1 (patched 1)
- Rab11a (RAB11A, member RAS oncogene family)
- Rab11fip3 (RAB11 family interacting protein 3 (class II))
- Rab11fip4 (RAB11 family interacting protein 4 (class II))
- Racgap1 (Rac GTPase-activating protein 1)
- Rhoa (ras homolog family member A)
- Rxfp3 (relaxin family peptide receptor 3)
- Setd2 (SET domain containing 2)
- Sfn (stratifin)
- Sfrp2 (secreted frizzled-related protein 2)
- Sh3glb1 (SH3-domain GRB2-like B1 (endophilin))
- Shh (sonic hedgehog signaling molecule)
- Sirt2 (sirtuin 2)
- Smyd5 (SET and MYND domain containing 5)
- Sox17 (SRY (sex determining region Y)-box 17)
- Spast (spastin)
- Sstr5 (somatostatin receptor 5)
- Susd2 (sushi domain containing 2)
- Svil (supervillin)
- Tal1
- Tas1r2 (taste receptor, type 1, member 2)
- Tas2r102 (taste receptor, type 2, member 102)
- Tas2r121 (taste receptor, type 2, member 121)
- Tas2r124 (taste receptor, type 2, member 124)
- Tex14 (testis expressed gene 14 intercellular bridge forming factor)
- Thoc5 (THO complex 5)
- Trp63 (transformation related protein 63)
- Txnip (thioredoxin interacting protein)
- Uvrag (UV radiation resistance associated gene)
- Vps4a (vacuolar protein sorting 4A)
- Wnk1 (WNK lysine deficient protein kinase 1)
- Wnt9b (WNT family member 9B)
- Yme1l1 (YME1-like 1 (S. cerevisiae))
- Zfyve19 (zinc finger, FYVE domain containing 19)
- Zfyve26 (zinc finger, FYVE domain containing 26)

GO term: regulation of cell division
Any process that modulates the frequency, rate or extent of the physical partitioning and separation of a cell into daughter cells.
Identifier: GO:0051302
Parent terms: is a regulation of cellular process
Regulates: regulates cell division
Child terms with annotated genes: regulation of asymmetric cell division (5); regulation of epidermal cell division (3); regulation of cytokinesis (93); positive regulation of cell division (58); negative regulation of cell division (15); regulation of stem cell division (15)
